# cfa-miR-8887

Organism: Canis lupus familiaris
Source: miRDB v6.0
Method: targets predicted by MirTarget, scored from 50 to 100; a score above 80 is most likely real

Predicted targets, score 80 to 90 (28):
- ADAMTSL1 (ADAMTS like 1)
- ADCK1 (aarF domain containing kinase 1)
- ALCAM (activated leukocyte cell adhesion molecule)
- AMER1 (APC membrane recruitment protein 1)
- CLCN2 (chloride voltage-gated channel 2)
- DGKG (diacylglycerol kinase gamma)
- DUSP7 (dual specificity phosphatase 7)
- EPHA7 (EPH receptor A7)
- FILIP1L (filamin A interacting protein 1 like)
- HSDL1 (hydroxysteroid dehydrogenase like 1)
- IL23A (interleukin 23 subunit alpha)
- LMLN (leishmanolysin like peptidase)
- LOC611538 (C-type lectin domain family 4 member E)
- LRP12 (LDL receptor related protein 12)
- MTMR4 (myotubularin related protein 4)
- NANP (N-acetylneuraminic acid phosphatase)
- NDFIP2 (Nedd4 family interacting protein 2)
- NDRG4 (NDRG family member 4)
- OTUB2 (OTU deubiquitinase, ubiquitin aldehyde binding 2)
- PDE10A (phosphodiesterase 10A)
- RAB42 (RAB42, member RAS oncogene family)
- RAB43 (RAB43, member RAS oncogene family)
- RAD54L2 (RAD54 like 2)
- RHOV (ras homolog family member V)
- SEMA5A (semaphorin 5A)
- SLC25A30 (solute carrier family 25 member 30)
- SLC25A37 (solute carrier family 25 member 37)
- TSPYL1 (TSPY like 1)

Predicted targets, score 90 to 100 (11):
AKTIP, ANKMY2, ARFGEF1, CAPZA1, EHD4, FMR1, MAN2A2, MAP3K13, SPTBN2, SV2C, UBXN2A

Transcript models since retired from RefSeq, score 80 or more (81):
- XM_003639756
- XM_005615565
- XM_005615566
- XM_005616530
- XM_005616531
- XM_005619069
- XM_005619070
- XM_005619071
- XM_005623711
- XM_005623712
- XM_005624734
- XM_005626657
- XM_005628337
- XM_005628338
- XM_005631177
- XM_005631420
- XM_005631555
- XM_005632085
- XM_005632486
- XM_005635360
- XM_005637916
- XM_005637994
- XM_005639671
- XM_005639796
- XM_005639797
- XM_005641029
- XM_005641030
- XM_005641032
- XM_005641037
- XM_005641038
- XM_005641261
- XM_005641262
- XM_005641264
- XM_014106379
- XM_014106578
- XM_014106580
- XM_014106581
- XM_014106582
- XM_014106583
- XM_014107999
- XM_014108604
- XM_014109175
- XM_014109177
- XM_014110324
- XM_014110327
- XM_014110375
- XM_014110376
- XM_014111342
- XM_014111343
- XM_014111344
- XM_014111346
- XM_014111347
- XM_014111349
- XM_014111570
- XM_014111571
- XM_014111572
- XM_014112295
- XM_014113092
- XM_014113096
- XM_014113099
- XM_014113107
- XM_014113109
- XM_014113112
- XM_014117786
- XM_014118802
- XM_014119688
- XM_014120287
- XM_014120288
- XM_014120289
- XM_014120290
- XM_014120291
- XM_014120292
- XM_014120294
- XM_014120295
- XM_014120569
- XM_014121288
- XM_536397
- XM_541589
- XM_545863
- XM_845525
- XM_856844
